Organism: Homo sapiens
Source: Enrichr library Rummagene signatures
Set type: gene sets mined from supplementary tables of open-access papers
Resource: https://rummagene.com/

Labelled down (18):
PEMT, ITIH5, COL1A1, AGT, PEX7, COL5A2, NSDHL, CD36, PSME3, SHMT1, OGN, TBPL1, PSMA3, ABCC2, THEM4, ACAA2, SPARC, IBSP

Set: PMC9538974-JCB 202111137 TableS3.xlsx-AD16 EX527 Down Genes GO BP-Unnamed 26
Study: PMC9538974
